Disease: developmental and epileptic encephalopathy 55
Species: Mus musculus
Database: Alliance of Genome Resources disease annotations
Description: A developmental and epileptic encephalopathy characterized by onset in the first weeks or months of life of refractory seizures, profoundly impaired intellectual development, absent speech, spastic quadriplegia, and dyskinetic movements that has material basis in homozygous or compound heterozygous mutation in the PIGP gene on chromosome 21q22.
Identifier: DOID:0080283
Synonyms: DEE55; early infantile epileptic encephalopathy 55; EIEE55; glycosylphosphatidylinositol biosynthesis defect 14; GPIBD14; PIGP-related condition
Parent terms: is a early infantile epileptic encephalopathy; is a autosomal recessive disease; is a developmental and epileptic encephalopathy; is a Glycosylphosphatidylinositol Deficiency
Evidence codes: IEA electronic annotation

Associated genes (1):
- Pigp (phosphatidylinositol glycan anchor biosynthesis, class P): implicated via orthology, IEA based on PIGP (Hsa)
